# preaxial polydactyly type IV

Organism: Xenopus laevis
Source: Alliance of Genome Resources disease annotations
Evidence codes: IEA electronic annotation

A polydactyly that has material basis in heterozygous mutation in the GLI3 gene on chromosome 7p14.

Associated genes (2):
- gli3.S (GLI family zinc finger 3 S homeolog): implicated via orthology, IEA based on GLI3 (Hsa)
- gli3.L (GLI family zinc finger 3 L homeolog): implicated via orthology, IEA based on GLI3 (Hsa)

Identifier: DOID:0060985
Synonyms: CP1; crossed polydactyly type 1; crossed polydactyly type I; POLYSYNDACTYLY 4; PPD4; preaxial polydactyly 4
Parent terms: is a autosomal dominant disease; is a Preaxial Polydactyly
